Organism: Mus musculus
Source: MSigDB 2026.2.Mm, GO biological process

Members (13):
Fancm, Brca2, Rad54l, Zswim7, Rad51, Xrcc3, Rad52, Helq, Swsap1, Mcmdc2, Spidr, Dmc1, Rad51c

Gene set: GOBP_DOUBLE_STRAND_BREAK_REPAIR_VIA_SYNTHESIS_DEPENDENT_STRAND_ANNEALING
double-strand break repair via synthesis-dependent strand annealing
Exact source: GO:0045003
